EMILIN2 (Homo sapiens): relations recorded in MSigDB transcription factor motif sets

EMILIN2 has its expression controlled by GFI1; SRF.